# Long nasal bridge

Organism: Homo sapiens
Source: Human Phenotype Ontology gene annotations

Increased superior-inferior length of the nasal bridge, which is the saddle-shaped area that includes the nasal root and the lateral aspects of the nose.

Genes with this phenotype in their diseases (6):
- BPTF (bromodomain PHD finger transcription factor): neurodevelopmental disorder with dysmorphic facies and distal limb anomalies (OMIM:617755, 2/10)
- MYH3 (myosin heavy chain 3): contractures, pterygia, and spondylocarpotarsal fusion syndrome 1A (OMIM:178110, 7/9)
- PSMC1 (proteasome 26S subunit, ATPase 1): neurodevelopmental disorder with poor growth, spastic tetraplegia, and hearing loss (OMIM:620071, 3/3)
- RNU2-2 (RNA, U2 small nuclear 2): developmental and epileptic encephalopathy 119 (OMIM:621304, 1/1)
- SEPTIN9 (septin 9): amyotrophic neuralgia (OMIM:162100)
- TPM2 (tropomyosin 2): arthrogryposis, distal, type 1A (OMIM:108120)

Identifier: HP:0033142
Parent terms: is a Abnormal nasal bridge morphology
